Organism: Bos taurus
Source: Gene Ontology annotations
Aspect: biological process
Evidence codes: IBA biological aspect of ancestor; IDA direct assay; IEA electronic annotation; IMP mutant phenotype; ISS sequence or structural similarity

Genes annotated directly (14):
- NYAP2 (neuronal tyrosine-phosphorylated phosphoinositide-3-kinase adaptor 2): involved in, IEA; IBA
- C1QBP (complement C1q binding protein): involved in, ISS; IEA
- IRS1 (insulin receptor substrate 1): involved in, IBA; IEA
- GATA3 (GATA binding protein 3): involved in, ISS
- PIK3CA (phosphatidylinositol-4,5-bisphosphate 3-kinase catalytic subunit alpha): involved in, IDA PMID:1322797; IEA; IBA
- PIK3R2 (phosphoinositide-3-kinase regulatory subunit 2): involved in, IEA; ISS
- PIK3CB (phosphatidylinositol-4,5-bisphosphate 3-kinase catalytic subunit beta): involved in, IEA; IBA
- RPS6KB1 (ribosomal protein S6 kinase B1): involved in, IDA PMID:17459944
- RGCC (regulator of cell cycle): involved in, IBA
- PIK3C3 (phosphatidylinositol 3-kinase catalytic subunit type 3): involved in, IMP PMID:17459944
- PIK3CD (phosphatidylinositol-4,5-bisphosphate 3-kinase catalytic subunit delta): involved in, IEA; IBA
- PIK3C2A (phosphatidylinositol-4-phosphate 3-kinase catalytic subunit type 2 alpha): involved in, IBA
- PIK3R1 (phosphoinositide-3-kinase regulatory subunit 1): involved in, IDA PMID:1322797; IMP (occurs in fibroblast) PMID:19126672
- PIK3C2B (phosphatidylinositol-4-phosphate 3-kinase catalytic subunit type 2 beta): involved in, IBA

Genes annotated directly: involved in, IEA (16):
ADAM17, AKT1, ATG14, EDN1, EGFR, ERBB2, GSK3B, LRP2, MTOR, NYAP1, PDK1, PDPK1, PIK3CG, PIK3R3, PLEKHA1, STAT3

GO term: phosphatidylinositol 3-kinase/protein kinase B signal transduction
An intracellular signaling cassette that starts with phosphatidylinositol 3-kinase (PI3K) activation, production of phosphatidylinositol 3-phosphate (PI3P), activation of PDK1, which recruits and ending with the activation of protein kinase B (PKB, also known as Akt). PI3K is activated by cell surface receptors. Note that PTEN is an inhibitor of the pathway.
Identifier: GO:0043491
Synonyms: phosphatidylinositol 3-kinase signaling/protein kinase B signal transduction; PI3K-PKB/Akt pathway; PI3K/Akt signal transduction; PI3K/PKB signal transduction
Parent terms: is a intracellular signaling cassette
